# beta2-adrenergic receptor activity

Organism: Xenopus laevis
Source: Gene Ontology annotations
Aspect: molecular function
Evidence codes: IEA electronic annotation

Combining with epinephrine or norepinephrine to initiate a change in cell activity via activation of a G protein, with pharmacological characteristics of beta2-adrenergic receptors.

Genes annotated directly (2):
- adrb2.L (adrenoceptor beta 2 L homeolog): enables, IEA
- adrb2.S (adrenoceptor beta 2 S homeolog): enables, IEA

Identifier: GO:0004941
Synonyms: beta2 adrenoceptor
Parent terms: is a beta-adrenergic receptor activity
